Enteroctopus dofleini: curated Gene Ontology annotations
Source: UniProt-GOA
Evidence codes: ISS sequence or structural similarity

GTPase activity (molecular function, GO:0003924)
- Q06331 (Tubulin alpha chain): enables, ISS

cytochrome-c oxidase activity (molecular function, GO:0004129)
- COIII (Cytochrome c oxidase subunit 3): enables, ISS

retinal binding (molecular function, GO:0016918)
- RHO (Rhodopsin): enables, ISS

membrane (cellular component, GO:0016020)
- RHO: located in, ISS

mitochondrial inner membrane (cellular component, GO:0005743)
- COIII: located in, ISS

plasma membrane (cellular component, GO:0005886)
- RHO: located in, ISS
